calcineurin-NFAT signaling cascade (GO:0033173)
Danio rerio, FishEnrichr library GO Biological Process 2018

Set type: genes annotated to a Gene Ontology biological process

Genes (10):
- ppp3cb (protein phosphatase 3, catalytic subunit, beta isozyme)
- nfatc3a (nuclear factor of activated T cells 3a)
- nfat5a (nuclear factor of activated T cells 5a)
- nfatc1 (nuclear factor of activated T cells 1)
- ppp3ca (protein phosphatase 3, catalytic subunit, alpha isozyme)
- nfat5b (nuclear factor of activated T cells 5b)
- LOC571865
- nfatc2a (nuclear factor of activated T cells 2a)
- nfatc3b (nuclear factor of activated T cells 3b)
- nfatc4 (nuclear factor of activated T cells 4)
